regulation of microtubule depolymerization
Homo sapiens, Harmonizome dataset GO Biological Process Annotations 2025

Any process that modulates the frequency, rate or extent of microtubule depolymerization. (Gene Ontology, GO_0031114)

Link: http://amigo.geneontology.org/amigo/term/GO:0031114
Set type: biological process
Association: gene-biological process associations from curated gene annotations
Measurement: association by literature curation

Genes (29):
- ARHGEF2 (Rho/Rac guanine nucleotide exchange factor 2)
- ATXN7 (ataxin 7)
- AURKB (aurora kinase B)
- BMERB1 (bMERB domain containing 1)
- CAMSAP2 (calmodulin regulated spectrin associated protein family member 2)
- CIB1 (calcium and integrin binding 1)
- CKAP2 (cytoskeleton associated protein 2)
- CLASP1 (cytoplasmic linker associated protein 1)
- CLASP2 (cytoplasmic linker associated protein 2)
- FGF13 (fibroblast growth factor 13)
- GAS2L1 (growth arrest specific 2 like 1)
- GAS2L2 (growth arrest specific 2 like 2)
- HDGFL3 (HDGF like 3)
- KATNB1 (katanin regulatory subunit B1)
- KIF21A (kinesin family member 21A)
- MAP1B (microtubule associated protein 1B)
- MAP1S (microtubule associated protein 1S)
- METAP1 (methionyl aminopeptidase 1)
- MID1IP1 (MID1 interacting protein 1)
- NAV3 (neuron navigator 3)
- PROC (protein C, inactivator of coagulation factors Va and VIIIa)
- SLC25A23 (solute carrier family 25 member 23)
- SPEF1 (sperm flagellar and cilia associated 1)
- STMN2 (stathmin 2)
- TAOK1 (TAO kinase 1)
- TPX2 (TPX2 microtubule nucleation factor)
- TRIM54 (tripartite motif containing 54)
- TRPV4 (transient receptor potential cation channel subfamily V member 4)
- TTBK2 (tau tubulin kinase 2)
